tyrosine transport
Danio rerio, Gene Ontology annotations

The directed movement of tyrosine, 2-amino-3-(4-hydroxyphenyl)propanoic acid, into, out of or within a cell, or between cells, by means of some agent such as a transporter or pore.

Identifier: GO:0015828
Parent terms: is a aromatic amino acid transport; is a L-amino acid transport
Aspect: biological process
Evidence codes: IEA electronic annotation

Genes annotated directly (1):
- slc16a10 (solute carrier family 16 member 10): involved in, IEA
